GO term: positive regulation of protein metabolic process
Species: Arabidopsis thaliana
Database: Gene Ontology annotations
Description: Any process that activates or increases the frequency, rate or extent of the chemical reactions and pathways involving a protein.
Identifier: GO:0051247
Synonyms: positive regulation of cellular protein metabolic process; positive regulation of cellular protein metabolism; positive regulation of protein metabolism; up regulation of cellular protein metabolic process; up regulation of protein metabolic process; up-regulation of cellular protein metabolic process
Parent terms: is a positive regulation of macromolecule metabolic process; is a regulation of protein metabolic process
Regulates: positively regulates protein metabolic process
Child terms with annotated genes: positive regulation of protein modification process (9); positive regulation of translation (18); positive regulation of protein catabolic process (29); positive regulation of proteolysis (1); positive regulation of amyloid precursor protein catabolic process (1)
Aspect: biological process
Evidence codes: IMP mutant phenotype

Genes annotated directly (2):
- NF-YC4 (nuclear factor Y, subunit C4): acts upstream of or within, IMP PMID:26554020
- QQS (qua-quine starch): acts upstream of or within, IMP PMID:26554020

Further genes annotated to more specific terms (58):
AT3G03160, HSP101, CDC20.2, AT3G12760, AT4G17410, AT2G25830, AT3G17780, CSP41A, MMZ3, SVR7, AT3G20450, AT5G41560, ATL5, AT5G39900, CHIP, GRF6, AtCDC48B, SAMBA, RPL5B, UEV1D-4, AT5G18650, FZR3, AT3G06610, DET1, AT1G15860,
REP, AT5G17190, AT5G01960, AT1G60995, PDE338, UPF3, TIF3H1, CDC20.4, AT5G63080, AT5G48660, AT3G54130, RKP, AT1G55830, AT5G20220, MMZ1, S6K2, AT5G27945, AT3G07190, CDC20.5, PK1, CRB, MMZ2, AT3G46610, CASP3, CSN5B,
AT1G68660, FZR2, AT5G46580, AAR3, CDC20.3, AT5G08650, CDC20.1, CCS52A2
